Organism: Saccharomyces cerevisiae S288C
Source: Alliance of Genome Resources disease annotations
Evidence codes: IEA electronic annotation

Associated genes (12):
- ARP2 (actin-related protein 2): marker via orthology, IEA based on Actr2 (Rno)
- CLA4 (serine/threonine protein kinase CLA4): marker via orthology, IEA based on Pak2 (Rno)
- CTA1 (catalase A): marker via orthology, IEA based on CAT (Hsa)
- CTT1 (catalase T): marker via orthology, IEA based on CAT (Hsa)
- GAT1 (Gat1p): implicated via orthology, IEA based on GATA3 (Hsa)
- GZF3 (Gzf3p): implicated via orthology, IEA based on GATA3 (Hsa)
- HMS1 (Hms1p): marker via orthology, IEA based on Srebf2 (Rno)
- PEP4 (proteinase A): marker via orthology, IEA based on Ren (Rno)
- PTP3 (tyrosine protein phosphatase PTP3): marker via orthology, IEA based on Ptpru (Rno)
- SKM1 (putative serine/threonine protein kinase SKM1): marker via orthology, IEA based on Pak2 (Rno)
- STE20 (mitogen-activated protein kinase kinase kinase kinase STE20): marker via orthology, IEA based on Pak2 (Rno)
- TYE7 (Tye7p): marker via orthology, IEA based on Srebf2 (Rno)

Further genes annotated to more specific terms (32):
- ARE1 (sterol acyltransferase)
- ARE2 (sterol acyltransferase)
- BNI1 (formin BNI1)
- BUD32 (serine/threonine protein kinase BUD32)
- CGI121 (Cgi121p)
- COF1 (cofilin)
- COQ2 (4-hydroxybenzoate octaprenyltransferase)
- COQ6 (putative N,N-dimethylaniline monooxygenase COQ6)
- COQ8 (protein kinase COQ8)
- DPL1 (sphinganine-1-phosphate aldolase DPL1)
- ECM14 (putative metallocarboxypeptidase)
- ERG10 (acetyl-CoA C-acetyltransferase)
- ERS1 (cystinosin-like protein ERS1)
- GCN5 (histone acetyltransferase GCN5)
- GPX1 (glutathione peroxidase GPX1)
- GPX2 (glutathione peroxidase GPX2)
- HYR1 (peroxiredoxin HYR1)
- KAE1 (tRNA N6-adenosine threonylcarbamoyltransferase)
- MDR1 (GTPase-activating protein MDR1)
- NIC96 (linker nucleoporin NIC96)
- NUP120 (Nup120p)
- NUP133 (Nup133p)
- NUP192 (Nup192p)
- NUP84 (Nup84p)
- NUP85 (Nup85p)
- PAN1 (actin cytoskeleton-regulatory complex protein PAN1)
- PCC1 (chromatin DNA-binding EKC/KEOPS complex subunit PCC1)
- RDI1 (Rdi1p)
- SOD2 (superoxide dismutase SOD2)
- SUA5 (threonylcarbamoyladenylate synthase)
- SYM1 (ethanol metabolism protein)
- TRM82 (Trm82p)

Disease: nephrosis
A proteinuria that is characterized by the leaking of blood protein into the urine, swelling or edema, and degenerative lesions without inflammation.
Identifier: DOID:2527
Synonyms: nephroses
Parent terms: is a proteinuria
Child terms with annotated genes: hypoparathyroidism-deafness-renal disease syndrome (2); Galloway-Mowat syndrome (8); nephrotic syndrome (26)
